Disease: congenital anomalies of the kidney and urinary tract 1
Species: Danio rerio
Database: Alliance of Genome Resources disease annotations
Description: A congenital anomalies of the kidney and urinary tract that has material basis in heterozygous mutation in the DSTYK gene on chromosome 1q32.
Identifier: DOID:0080206
Synonyms: CAKUT1; congenital anomalies of kidney and urinary tract 1; nonsyndromic renal hypodysplasia 1; RHDNS1
Parent terms: is a congenital anomalies of the kidney and urinary tract
Evidence codes: IEA electronic annotation

Associated genes (1):
- dstyk (dual serine/threonine and tyrosine protein kinase): implicated via orthology, IEA based on DSTYK (Hsa)
